Bacterial Chorismate synthase (Bact aroC)
Therapeutic Target Database, literature-reported target

Gene: Bact aroC
Synonyms: aroC; Chorismate synthase; CS; 5enolpyruvylshikimate3phosphate phospholyase; 5-enolpyruvylshikimate-3-phosphate phospholyase
Class: Alpha-carbonic anhydrase
EC number: EC 4.2.3.5
Function: Catalyzes the anti-1,4-elimination of the C-3 phosphate and the C-6 proR hydrogen from 5-enolpyruvylshikimate-3-phosphate (EPSP) to yield chorismate, which is the branch point compound that serves as the starting substrate for the three terminal pathways of aromatic amino acid biosynthesis. This reaction introduces a second double bond into the aromatic ring system. It uses NADPH to reduce FMN.

Drugs by highest clinical status
Terminated: PTX-008313 (inhibitor)
Investigative: Cobalt Hexammine Ion (inhibitor)
